Organism: Mus musculus
Source: miEAA, NPInter mature

microRNAs (4):
- mmu-miR-574-3p
- mmu-miR-325-3p
- mmu-miR-874-3p
- mmu-miR-194-5p

microRNA set: Ralgapb
